Organism: Saccharomyces cerevisiae S288C
Source: Alliance of Genome Resources disease annotations
Evidence codes: IEA electronic annotation

Associated genes (1):
- PER1 (Per1p): implicated via orthology, IEA based on PGAP3 (Hsa)

Further genes annotated to more specific terms (13):
PDE2, ORM2, SSA1, UTP21, CPR1, STI1, YVC1, SSA3, CTS2, CPR3, SSA2, ORM1, SSA4

Disease: chronic asthma
An asthma that is characterized by the development of persistent airway inflammation and recurrent attacks of breathlessness and wheezing, which vary in severity and frequency.
Identifier: DOID:0080809
Synonyms: chronic obstructive asthma; chronic obstructive asthma with acute exacerbation; chronic obstructive asthma with status asthmaticus
Parent terms: is a asthma
Child terms with annotated genes: extrinsic asthma (7); childhood-onset asthma (5); intrinsic asthma (5)
